Organism: Homo sapiens
Source: DSigDB
Evidence: kinase inhibitor profiling, Roche panel

Targets (2):
- FLT1 (fms related receptor tyrosine kinase 1): Ki 6.30957 nM
- FLT3 (fms related receptor tyrosine kinase 3): Ki 1.99526 nM

Compound: Thienopyrimidine deriv. 94
